PITX1 (paired like homeodomain 1)
Homo sapiens, ChEA3 tissue library, lung

Content: genes co-expressed with the factor in samples of this tissue

Co-expressed genes (300):
EMX2, GABBR2, BPNT1, RPS3AP46, KXD1, MTHFD2P1, SLC25A48, GPR35, ZNF66, AC091493.1, SLC4A1, CELF4, DPP6, KIF3B, GDF11, SDC3, CELF5, FAM76A, ANKS4B, DSTNP1, RAD52, TWIST1, ZSWIM1, IL1RAPL1, KLLN,
GCM1, PCDHGB6, ZNF414, LYPD4, ZNF284, XYLT2, SIX3, SERAC1, SFI1, PPARA, CDKL1, NIFKP4, RP11-451G4.2, RP11-503N18.5, RND2, SLC26A4, RP11-350G24.2, DPF3, GPLD1, OPRK1, CPEB1, ENPP1, AC083899.1, RSRC1, LPAR1,
AMER3, CTD-2062F14.2, SSH1, BAG4, FKBP9P1, BROX, TTC39C, HMGN1P14, USP27X, ZNF280B, FBXL17, EFR3B, PCDHB1, RP11-628J14.1, BCDIN3D, SCUBE1, CDH4, ZNF286B, RPS2P45, USF1, ADNP, ALG14, BCL10, HINT3, TIMM50,
ZNF578, MEMO1, PLAG1, UBTFL9, PPM1N, SLC30A7, MSX1, NKX3-1, MAPKBP1, TOX4, RP11-820K3.2, UBTFL11, KCNJ3, SNAPC3, MDGA2, FOXB1, MAPK12, RP5-994D16.11, DAW1, FGF18, LRRC4C, SUZ12P1, ELOVL6, HTATSF1P1, SHROOM1,
CLDN11, RNF150, ARID3A, LLNLF-187D8.1, CCNC, TRIM72, CYCSP35, PPIL6, ZNF268, LRRC37A, SLITRK1, CDH13, PRKAR2A, MMACHC, SLC29A4, MAP2K2, SYCP3, FGF12, PCNX2, SULT1A1, ABC7-42418200C9.1, GPATCH2, CNR2, IRS1, MS4A10,
RHD, AC008686.1, GRIA4, SYT12, SALL1, NOVA1, PGBD4, FZD2, FADS3, C6orf132, AC002429.5, NOX4, CKAP4, RP1-34L19.1, FANCD2, DCUN1D3, CACNA1A, ZNF285, RIPPLY3, SEC63P2, CHRM2, OR8B7P, HAUS5, GCNT4, EVI5L,
NUDT6, PIGX, CARM1, OR8B5P, DCLRE1C, CNKSR2, BAP1, MARVELD3, LGI1, RP11-93O17.2, RP11-100G15.7, SLC2A4, AC004386.4, RNF215, RP11-324H7.1, SLC60A2P1, AC074141.3, TRIM41, PEAK3, KLHL30, ANKRD13D, SENP2, RPLP0P2, HS3ST3B1, TRIM59,
FAM234B, C5orf63, KB-1980E6.2, FMR1, NOG, RP11-354K4.1, HRK, FGF8, ZNF333, AHRR, RP11-123C21.2, LPAR3, PTGIR, RP11-113I24.1, RP11-334E6.2, RTL8C, GRM3, IBA57, ANO4, TEDDM1, COA6, DCAKD, SPMIP5, GPR85, RP3-455H14.1,
PPP3CA, EXT1, S1PR3, ADPRHL1, AFMID, ICA1L, GDPGP1, CTD-2299E8.1, COMMD4, CHST14, RP11-43P5.1, CTD-2369P2.10, PLIN3, MICA, ZNF688, DNAJB5P1, KCNMB4, CAMK2B, RIN1, TMEM158, NUMBL, GPR37, CCNDBP1, RP11-703I16.3, PRCP,
TBR1, FAM110D, AKT1S1, SYDE1, EPHB2, ZNF469, MON1B, FAM110B, ZC3H4, TMPRSS11B, BDKRB1, MRPS23, FOXL1, RP11-473P24.2, MYH7B, KBTBD6, SLC48A1, IRF2BPL, AC098614.2, RBFOX3, ZC2HC1C, SRGAP2B, CLIP2, MIR1915HG, RP11-686N4.1,
METTL16, GPR83, SATB2, PIK3R2, ZNF3, PAQR7, LOXL1, PXDN, PCDHGA10, CTC-479C5.12, ERCC4, RP5-928E24.4, FIS1, SYT14, RP11-529O20.2, ZNHIT1, SLC3A1, NANOS1, SIAE, ELAVL3, MYOG, OSR1, PRKN, KBTBD7, LINC02693,
TFAP4, DBN1, GPC1, KIAA0930, CT55, NMD3, GDF6, MIR9-1HG, ADAMTS18, STC2, HOXB5, CTSLP2, MAGED4, CASTOR2, METTL9, MOGAT3, CSF2RA, WNT5A, LETM1, TTI2, KIAA1210, RP11-397D21.1, CEP41, LGALS1, KLC2
